detection of other organism
Homo sapiens, Harmonizome dataset GO Biological Process Annotations 2015

The series of events in which a stimulus from another organism is received and converted into a molecular signal. (Gene Ontology, GO_0098543)

Link: http://amigo.geneontology.org/amigo/term/GO:0098543
Set type: biological process

Genes (10):
- PGLYRP2 (peptidoglycan recognition protein 2)
- NOD1 (nucleotide binding oligomerization domain containing 1)
- NLRC4 (NLR family CARD domain containing 4)
- CD1D (CD1d molecule)
- PGLYRP1 (peptidoglycan recognition protein 1)
- NOD2 (nucleotide binding oligomerization domain containing 2)
- PGLYRP3 (peptidoglycan recognition protein 3)
- PGLYRP4 (peptidoglycan recognition protein 4)
- PARG (poly(ADP-ribose) glycohydrolase)
- TLR4 (toll like receptor 4)
